Organism: Homo sapiens
Source: Probes & Drugs

Targets (5):
- CYP2C19 (cytochrome P450 family 2 subfamily C member 19): biochemical pActivity 4.31
- CYP2C9 (cytochrome P450 family 2 subfamily C member 9): biochemical pActivity 4.3
- SIK1 (salt inducible kinase 1): biochemical pActivity 7.16
- SIK2 (salt inducible kinase 2): biochemical pActivity 9.18
- SIK3 (SIK family kinase 3): biochemical pActivity 8.0

Compound: PD206705
